Gene list: SP in primary visual cortex
Species: Homo sapiens
Database: Harmonizome dataset Allen Brain Atlas Prenatal Human Brain Tissue Gene Expression Profiles
Set type: tissue
Association: gene-tissue associations by differential expression of gene across tissues
Measurement: gene expression by microarray

High expression (617):
RBPJ, COMMD2, MRPL40, OSBPL6, LGALSL, FAM153A, USP6NL, RBPJP6, TMPRSS13, FAM153B, CABP1, ZDHHC22, STT3B, NPEPPS, VRK2, STAC2, ARMH4, PELI1, TM6SF1, AGAP1, CDH3, CDC42BPA, MYH13, SPOP, TMEM167B,
AFDN, COL16A1, NLGN1, LRRC4, PCK2, LINC00313, LOC100288315, POU5F1, PDK2, SYT6, PLCL2, FGF18, CIDEA, TP53I11, PRICKLE2, HRH2, FAM171B, BACE2, NFIB, HACD2, RABGAP1, CDKL2, IL34, TRPM3, ZNF780A,
GALNT8, GALNT13, ITSN1, GPR37, PAPPA2, GARNL3, OCA2, AVPR1A, PDZD2, KCTD12, RNF125, ART3, ULK3, FXYD6, ARL17A, SEL1L3, WNT7B, WDR17, PDCD2L, ARHGAP44, TUSC1, GAGE6, EPB41L4A, THEMIS2, GAGE12J,
SSX3, GPR22, NDFIP1, ADGRB2, ATP2C2, NRL, REV1, COX7A1, ABRACL, DPY19L3, ANKRD44, TMEM178A, OSBP, SPIN2A, COLQ, SPIN2B, NPR3, SLC28A1, IPCEF1, NKAPL, OSBPL3, FBXL17, BGLAP, SRP14P1, P2RX7,
LDAF1, SH3RF2, MYL4, IL6, SLN, CLTCL1, GPRIN3, HIVEP1, MAML3, ATRNL1, EGFEM1P, NMT2, RNF212, NUMB, TRIQK, SEPTIN4, DLG4, PIK3C2B, APTX, QDPR, SOWAHB, HMGA1, RMND5A, NBL1, NXPH3,
DOK6, LOC100132240, RPRML, FRK, BRPF3, SETD6, ACBD6, RPL10A, ZNF324, C9orf85, CD300LD-AS1, ADTRP, RRN3P3, H2AJ, SLC17A7, DOCK9, STUM, CYB561D2, ASAH1, CD5, MITF, ITGB3, SLC38A1, SATB1, AGPAT4-IT1,
MCTS1, SOX5, TEX2, KCNB2, TAF5L, STARD13, PPP1R15B, MGLL, LOC653602, DENND5B, DNAL4, SUN1, SLC35F2, FAT3, PLEKHG7, PLXNA2, SH2D6, SORCS1, ZKSCAN2, RPL4, TSHZ3, PVR, BAIAP2-DT, NFYA, SAC3D1,
CSGALNACT1, GPD1L, TSPAN1, TMEM59, YWHAH-AS1, BAIAP2, CCDC171, SPSB1, PIN4P1, MAK16, SVOPL, CARMIL3, LRRC37B, NAAA, STIM2, REL, HTR1A, LRATD2, KBTBD11, SGMS1, LOC284926, SIT1, CDX4, ZSWIM1, KCTD19,
KCNJ4, CES4A, SLIT1, KHDRBS3, NPAS2, BEND6, BCL11A, NFIX, GRM6, TTLL13, ST3GAL1, HAS3, BRF1, MYOM2, SLC26A4-AS1, MYH2, ATP2B2, IQCF3, VSTM5, TSEN2, COA6, SETMAR, ZNF607, NAB1, FAM181B,
PNPLA5, HPX, FAAP24, URGCP, UNC13C, FANCL, ZCRB1, ZNF467, ATG12, TMC2, PIK3CB, PBOV1, PRICKLE1, ALOX12P2, POLR3GL, NXPE3, DUSP9, PLK2, LCOR, KCNG1, RAB40A, SMIM11, BACH2, GLG1, HS3ST4,
DTX3, FAM161A, LOC100129321, ACP7, GUCY1A1, FBXW11, WASF1, B3GNT2, REDIC1, CEP15, TMEM51-AS1, CEP68, UNC13B, MICAL2, EFNA2, FLJ20518, NEURL1B, BTBD1, TMEM74, TLE4, HMGA2, WASHC3, TSKU, THAP11, CACNB4,
MTPAP, LOC100287015, KIT, XPR1, FATE1, INKA1, HTR2B, RPL36AL, PCYOX1L, ZNF534, SIK1, RFLNB, LRRTM4, HSPB9, ZNF385B, MIDEAS, PHAF1, MTURN, C10orf71, RUSC1, ADRA1A, ZNF33B, FBXW7, GCNT1, EPOR,
FOXB2, DMC1, RNF112, FAABTP, GRIK3, LYRM7, MCTP1, LMO7, SLITRK1, DKFZP586I1420, SECISBP2, ZNF45, ZFPM2, MPPED2, NPR1, ATXN7, NCAPG, PLEKHA5, ABCA2, MED13L, RRN3P1, CIART, SPATA2, NAA11, DAP,
GIP, DNAJC3-DT, CRLF3, SACK1B, CPEB4, ACSM6, BLMH, NREP, MYO5B, SIRT4, STAG3L2, VCF2, GDPD5, BCAP29, FAM81A, SCP2D1-AS1, RPL23AP32, RAPGEF5, CRY2, ELOF1, RBL2, EXTL1, STIM1, KLF3-AS1, AREL1,
FAM120AOS, PCSK5, SFTPB, RPS12, CNTN1, JCAD, SRPK1, FBXL20, LINC00667, LRCH1, SPRR1B, TERF2, OR5M3, RANBP3, KIAA1671, GABRG3, DCAF11, GRAMD2A, ZNF808, FCAR, KCNK1, PHACTR1, PLEKHH2, SLC30A4, NANP,
DSCAM, LOC401131, ATXN1, TPTE, EML4, HOXB6, SHOC2, HDAC10, POLR3K, SYNDIG1, ZNF670, USPL1, STARD5, ALG12, ANAPC15, MAML2, NR4A3, ACTL9, CNBD1, ZNF470, LOC493754, EIF4ENIF1, NDP, POLG2, KCNQ1OT1,
CYP7A1, FASTKD2, SETD2, ZNF281, FAM3C, SMYD4, KCNN2, DPP10, CLDN23, PLD4, ADORA3, IGBP1, KMT5B, TBR1, SNHG7, RPP40, SLC10A1, TMEM171, JAKMIP3, LIF, OPCML, NR4A2, IL5, EMX1, CHRND,
AHR, BIRC6, DPP4, CYP26A1, ZBTB12, SIPA1L2, LRRC37BP1, IGFBP3, STYXL2, DIMT1, UBXN6, MEGF11, CCSAP, ZNF233, ZNF454, RPL13AP3, AGAP9, TSPAN2, CCDC144A, CIDEC, CD53, KRTCAP3, LOC643923, PIK3AP1, TRIM51,
ARHGEF9, FEZF2, COX20, LOC100049716, DOCK4, ZNF583, CHST10, GMEB2, JMJD1C, ZC3H4, SKIC3, ZNF555, WDR72, TTC23L, ACTRT2, UTS2, FOXK2, DOP1A, OLFML1, MAP3K3, LAP3, LPL, DNMT3L, ZNF705A, CALCB,
NUP85, CAPZA3, NOPCHAP1, DENND11, CARD10, ARID3B, UMODL1, C9orf57, PACC1, DSCAML1, VHRT, BICDL2, MUL1, SLC22A7, NKAIN1, BCL11B, WDR47, ACTR10, MYO5BP2, LRP11, CILK1, SMURF1, SNX32, SH3GL2, BRI3,
NECAB1, ETV6, MYO1A, IGSF3, CNEP1R1, MTMR10, KHDC4, EFNA1, WLS, IGLL1, DYRK1B, KDM6A, TRIM68, TMEM106B, DDX42, TIGAR, LOC441204, TEX14, SAYSD1, DPY19L2P3, DYDC1, FIGLA, WASF3, OR5I1, MKNK1,
SLC25A26, P2RY12, SNX20, ADRA2A, CDHR3, ZNF805, PRSS16, AMER3, GOLGA2P7, SLC24A5, GLCE, OGT, KLHL32, GSTT2, TXNIP, MYH4, FAM180A, KLHL27, SGMS2, ZNF587, NPR2, RPL13P5, PDCD5, PLAUR, TIGD1,
KPNA5, STAU2, ARL4D, MYLK, GSE1, AHCTF1, CRYM, VAPB, PPP1R1B, GPR12, XKR8, MTERF4, GNG7, LSM12, CAMK2G, SLC22A14, ZNF19, ZNF749, MFN2, MAGEA9, ZBTB37, MLIP, BICRAL, CARMIL1, MS4A1,
MEGF9, CPLX2, GPR82, GAS7, OXA1L, NGB, CTTNBP2, EID3, ZNF347, UHMK1, CCDC71L, THAP1, VPS37C, JPH4, IARS1, GUCA1B, NFS1, ELFN2, FIP1L1, CAVIN4, ASB11, LOC283788, CNTFR-AS1, LINC00907, EFNA5,
ZNF566, RAB23, ANKRD13C, CPNE5, TRIM24, GPRIN2, VSNL1, ZNF75A, CAPN11, KCNJ3, MLX, TNS4, PTK2, KLF13, PPP1R11, TMEM69, FBXO25

Low expression (399):
ACTN1, KCNA5, PABPC5, SLC25A15, TMEM200A, TMEM47, BTN3A3, MBNL1, EPDR1, ARID5B, VEGFB, GPRC5B, ALDH2, SH3RF1, CTSL, TRAF5, RTL5, RDH12, FGF2, ELFN1, IVD, LOC100288911, YES1, PLEKHA7, DNAJC21,
CDC42EP4, ANO5, NLGN4Y, LOC440934, KLHL12, MAPK4, FLRT3, SLC25A21-AS1, SALL2, BHLHE40, PHYH, TRMT10A, PARVA, CDK14, NUDT22, ANKRD29, CITED1, SLC35G2, SPON1, BCL3, PGM1, SCN4A, TMEM67, IGSF11, GINS3,
DARS1, CNTN4, SLC24A3, TMEM53, BRICD5, PLCH1, TC2N, LOC730101, SYT17, MGAT4C, GOLGA6L2, MYOM1, CRIM1, NRP2, ANGPT1, SNCAIP, SGCD, FOLH1B, DENND2A, MRPS31, STK39, TPST1, NLGN4X, STN1, JHY,
METTL15, GRIN2C, FBXL9P, PTPN21, NKAPP1, INHBB, L3MBTL4, CHODL, LDLR, C1orf198, KIF22, TSPAN11, AP1S2, SMYD2, ANXA2P3, TTC8, HMCES, ADSL, ANXA2, RCN1, FGFR1, C2orf72, PDZRN3, TNFRSF10B, CTSL3P,
TMEM267, VAT1L, SEPHS1P4, S100Z, GPC1, NDRG4, P3H4, SCLY, MET, CD99P1, MYL6, TMEM263, SLC19A3, NTNG1, SLC25A13, OPRK1, GULP1, ZNF366, RLN1, PGK1, SPATS2L, PCCA, SETD9, AMFR, SOWAHC,
SLA2, CAST, TMEM144, PRELID2, TTR, EXOC3-AS1, SLC16A12, HDDC2, MGA, EEPD1, KLHL4, COL1A2, FAT1, SORCS2, LRRN3, ASB13, NR3C2, RPS26, CXXC4, TNP2, NPY5R, SPAG8, SRPX, HMGCL, SATL1,
CGRRF1, TARS1, STEAP1, FAM199X, FOXD4L4, NIPAL4, MID1IP1, PCSK1, ACVR2A, TMEM132C, TSGA10IP, ATG7, ATP10D, ALLC, SYNM, HSD17B11, SHC4, CRTAM, CFL2, NRN1L, LOC124685, GLUL, CCNE1, PCOTH, SOX9,
HHIP-AS1, RNASE4, TP53I3, SUOX, HSD17B8, GRIK1, CLU, MAGED1, IGSF22, SRI, INA, GLIS3, PLPP3, SEPHS1, NPHP1, DRAM1, PTER, TMC1, DRP2, SLIT2, THSD7B, NWD2, LRRC69, STOX2, OR1L6,
LEPROT, ZNF441, KCTD16, ZNF875, ENGASE, SLITRK2, SLC12A4, HDX, PGAM2, CPAMD8, L3HYPDH, ITGB4, GBE1, ARL4C, IRAK1BP1, ADRA1D, RNF217, NOTCH3, CPNE8, MDK, SPAG1, KLHDC8A, ELAVL4, ONECUT3, JAG1,
SPRY1, PTN, HOXA-AS2, ENTREP1, SLC4A4, PARP8, CYB561A3, YOD1, ANKRD19P, SERPINE3, SASH1, VIM, PDZRN4, PRMT6, ZFAND4, IRAK3, FUT1, BTN3A2, RGS20, COL1A1, WDR86, DAND5, HSBP1, CTSLP6, RIOX2,
ZNF618, LRRC17, THSD4, CATSPERT, IGFBP1, AOC3, CHKA, ZBTB8B, RORA, MYBL1, SHROOM2, MARCHF1, CYB5R2, COMMD4, ST6GALNAC5, FSCN1, MCF2L2, SPATA18, NEBL-AS1, TEAD1, SPRY2, RIPPLY1, SHKBP1, ADAM22, MYO10,
SLC6A2, GPR88, ESR2, TPR, PTPRK, SULT1B1, OXGR1, PHLPP1, KITLG, WDR83OS, SYT9, PTGR3, TUFT1, MYO3B, MYH10, AQP1, RGS8, PTPRM, LOC100130938, ZHX2, ACTG2, IL7, CHEK2P2, BTBD3, ROM1,
LIPH, NMB, PHLDB2, NDNF, CD248, UBXN10, CTH, CCK, CDC14B, OR10AD1, SAMD3, SPAG9, RCAN3, KRT25, NGLY1, C1orf122, ATG10, CLEC18B, NSUN7, UBL4B, LINC00997, LOC100240735, ALCAM, MMD2, DENND2B,
C6orf52, CRADD, WEE2-AS1, NPY6RP, GALM, PTTG1IP, AKAP3, RGS3, KRABD1, VIPR1, CNMD, EPHX1, BTN2A2, ANKRD20A9P, CMTM1, FGF9, LPP, TMEM42, EEIG1, ABTB2, CEMIP, SGCE, DNAJC4, IFIT1, SLC20A2,
LINC00623, VEGFA, KCNMB2, MPO, ILK, TMSB4Y, LOC389895, SLC2A4RG, DNAH6, ALDH9A1, MME, CLXN, GGACT, SCHIP1, HPR, JAK1, G0S2, NDRG2, ARHGAP19, PAMR1, PCDH20, RAD51B, LOC150519, DTNA, ITGB5,
SOX2-OT, ENPP2, HADHB, HPDL, RFTN1, MEIS1, STAC, RXRA, SUCLG2, NOTCH1, DCBLD1, CFAP97D1, CFAP144P1, PRDX5, SMAD1, OR2L3, PTGER3, ANK2, ALDH7A1, IL22RA1, ISG15, FAM181A, CAT, DHX32
